Relations of Homo sapiens ANXA4 in curated interaction databases, through Pathway Commons

ANXA4 interacts with AGR2 (BioGRID) [PMID 30575818]; ANXA1 (BioGRID) [PMID 22939629]; ANXA3 (BioGRID) [PMID 22939629]; ANXA7 (BioGRID) [PMID 22939629]; BDNF (IntAct) [PMID 32814053]; BRD4 (BioGRID) [PMID 32416067]; CASP6 (IntAct) [PMID 32814053]; CD81 (IntAct) [PMID 32900848]; CDH1 (BioGRID) [PMID 25468996]; CRYAB (IntAct) [PMID 32814053]; CUL4A (BioGRID) [PMID 32235678]; DDX39B (BioGRID) [PMID 32989256]; DNAJB11 (BioGRID) [PMID 22939629]; DNAJB6 (IntAct) [PMID 32814053]; DNALI1 (IntAct) [PMID 32814053]; DTNA (BioGRID) [PMID 20111909]; EZH2 (BioGRID) [PMID 24457600]; FKBP1A (IntAct) [PMID 32814053]; GABARAPL1 (IntAct) [PMID 20562859]; GP2 (HPRD) [PMID 12324456]; H2AX (IntAct/BioGRID) [PMID 20000738]; HADH (BioGRID) [PMID 35831314]; HNRNPL (BioGRID) [PMID 28611215]; HSPA1A (BioGRID) [PMID 32687490]; HSPA1B (BioGRID) [PMID 32687490].
ANXA4 interacts with HSPA7 (BioGRID) [PMID 32687490]; HSPA8 (BioGRID) [PMID 32687490]; KLF11 (IntAct) [PMID 32814053]; LAMP2 (IntAct) [PMID 32814053]; MAPT (IntAct) [PMID 26402096]; MPST (BioGRID) [PMID 22939629]; NFKB1 (BioGRID) [PMID 20237821]; NHLRC2 (BioGRID) [PMID 31594818]; NMT2 (IntAct/BioGRID) [PMID 21900206]; PADI4 (IntAct/BioGRID) [PMID 25416956, 32296183]; PARP1 (BioGRID) [PMID 35013556]; PDIA3 (IntAct/BioGRID) [PMID 30021884]; POT1 (IntAct/BioGRID) [PMID 21044950]; PRPF40A (IntAct) [PMID 32814053]; RAB11FIP5 (BioGRID) [PMID 31536960]; RAB8A (BioGRID) [PMID 26344197]; RAF1 (BioGRID) [PMID 36244648]; RAN (IntAct) [PMID 32814053]; RHOU (BioGRID) [PMID 26598620]; RNF8 (BioGRID) [PMID 35831895]; SARS1 (IntAct) [PMID 32814053]; SF3A3 (IntAct/BioGRID) [PMID 28514442]; SLC35B2 (BioGRID) [PMID 35271311]; SMPD1 (IntAct/BioGRID) [PMID 21900206]; SOX2 (BioGRID) [PMID 34732716].
ANXA4 interacts with TANK (IntAct/BioGRID) [PMID 30561431]; TINF2 (IntAct/BioGRID) [PMID 21044950]; TRIM26 (BioGRID) [PMID 33869196]; TRIM67 (BioGRID) [PMID 36215168]; UCHL5 (BioGRID) [PMID 21800051]; ZDHHC5 (IntAct) [PMID 31402609]; ZRANB1 (BioGRID) [PMID 35944360].